Organism: Homo sapiens
Source: Rat Genome Database disease ontology annotations
Evidence codes: IDA direct assay

Genes annotated directly (1):
- FGF2 (fibroblast growth factor 2): IDA PMID:14517397

Disease: Kaposiform Hemangioendothelioma
Identifier: DOID:9001384
Synonyms: Congenital cutaneous multifocal kaposiform hemangioendothelioma; Kaposiform hemangio-endothelioma
Parent terms: is a Kaposi's sarcoma; is a Hemangioendothelioma; is a Kasabach-Merritt Syndrome
